Gene list: absent sex gland
Species: Mus musculus (genes given as human orthologs)
Database: Harmonizome dataset MPO Gene-Phenotype Associations
Description: missing any of the organized aggregations of cells that function as secretory or excretory organs and are associated with reproduction (Mammalian Phenotype Ontology, MP_0000654)
Link: http://www.informatics.jax.org/searches/Phat.cgi?id=MP:0000654
Set type: phenotype
Association: gene-phenotype associations from phenotyping studies of knockout mice
Measurement: association by various assays depending on phenotype

Genes (10):
- CBX2 (chromobox 2)
- CPEB1 (cytoplasmic polyadenylation element binding protein 1)
- EMX2 (empty spiracles homeobox 2)
- LHX1 (LIM homeobox 1)
- LHX9 (LIM homeobox 9)
- NR5A1 (nuclear receptor subfamily 5 group A member 1)
- OSR1 (odd-skipped related transcription factor 1)
- TET1 (tet methylcytosine dioxygenase 1)
- TP63 (tumor protein p63)
- WT1 (WT1 transcription factor)
